congenital nonspherocytic hemolytic anemia 6
Danio rerio, Alliance of Genome Resources disease annotations

A congenital nonspherocytic hemolytic anemia a mild form of glutathione synthetase deficiency characterized by hemolytic anemia and deficiency in GSH that is limited to the red blood cells, with nucleated cells able to maintain normal or near normal expression levels that has material basis in homozygous or compound heterozygous mutation in GSS on chromosome 20q11.22.

Identifier: DOID:0112252
Synonyms: CNSHA6; glutathione synthetase deficiency of erythrocytes; glutathione synthetase deficiency without 5-oxoprolinuria; GSSDE; hemolytic anemia due to glutathione synthetase deficiency; hemolytic anemia due to glutathione synthetase deficiency of erythrocytes
Parent terms: is a autosomal recessive disease; is a glutathione synthetase deficiency; is a congenital nonspherocytic hemolytic anemia
Evidence codes: IEA electronic annotation

Associated genes (1):
- gss (glutathione synthetase): implicated via orthology, IEA based on GSS (Hsa)
